microRNA set: NONHSAG040532
Species: Homo sapiens
Database: miEAA, NPInter mature

microRNAs (13):
hsa-miR-133b, hsa-miR-204-3p, hsa-miR-211-3p, hsa-miR-320b, hsa-miR-320c, hsa-miR-320d, hsa-miR-369-3p, hsa-miR-374a-3p, hsa-miR-374b-3p, hsa-miR-4429, hsa-miR-488-3p, hsa-miR-495-3p, hsa-miR-5688
